Organism: Homo sapiens
Source: Enrichr library Elsevier Pathway Collection
Set type: genes taking part in a curated pathway
Resource: http://www.transgene.ru/disease-pathways/

Genes (54):
- CACNA1H (calcium voltage-gated channel subunit alpha1 H)
- CHGB (chromogranin B)
- RAB3IP (RAB3A interacting protein)
- AGT (angiotensinogen)
- CLIP1 (CAP-Gly domain containing linker protein 1)
- RAB13 (RAB13, member RAS oncogene family)
- SNAPIN (SNAP associated protein)
- SYT1 (synaptotagmin 1)
- SNAP25 (synaptosome associated protein 25)
- SLC7A5 (solute carrier family 7 member 5)
- ARF6 (ARF GTPase 6)
- KIF3A (kinesin family member 3A)
- PNMT (phenylethanolamine N-methyltransferase)
- RHOQ (ras homolog family member Q)
- RAB8A (RAB8A, member RAS oncogene family)
- KIFAP3 (kinesin associated protein 3)
- DBH (dopamine beta-hydroxylase)
- TRPV1 (transient receptor potential cation channel subfamily V member 1)
- AGTR1 (angiotensin II receptor type 1)
- SLC18A2 (solute carrier family 18 member A2)
- NAPA (NSF attachment protein alpha)
- ITPR1 (inositol 1,4,5-trisphosphate receptor type 1)
- RAB10 (RAB10, member RAS oncogene family)
- GNAS (GNAS complex locus)
- DDC (dopa decarboxylase)
- VAMP2 (vesicle associated membrane protein 2)
- VAMP3 (vesicle associated membrane protein 3)
- SCG2 (secretogranin II)
- NSF (N-ethylmaleimide sensitive factor, vesicle fusing ATPase)
- TH (tyrosine hydroxylase)
- KCNJ3 (potassium inwardly rectifying channel subfamily J member 3)
- SNAP23 (synaptosome associated protein 23)
- PLCB1 (phospholipase C beta 1)
- KIF5B (kinesin family member 5B)
- CPLX1 (complexin 1)
- IQGAP1 (IQ motif containing GTPase activating protein 1)
- RAB11A (RAB11A, member RAS oncogene family)
- CACNA1C (calcium voltage-gated channel subunit alpha1 C)
- UNC13B (unc-13 homolog B)
- STXBP3 (syntaxin binding protein 3)
- RAB3A (RAB3A, member RAS oncogene family)
- STXBP1 (syntaxin binding protein 1)
- TRPV4 (transient receptor potential cation channel subfamily V member 4)
- CHGA (chromogranin A)
- CREB1 (cAMP responsive element binding protein 1)
- KIF3B (kinesin family member 3B)
- CHRM3 (cholinergic receptor muscarinic 3)
- RAB5A (RAB5A, member RAS oncogene family)
- RASGRF1 (Ras protein specific guanine nucleotide releasing factor 1)
- VAMP8 (vesicle associated membrane protein 8)
- CDC42 (cell division cycle 42)
- STX1A (syntaxin 1A)
- CACNA1D (calcium voltage-gated channel subunit alpha1 D)
- GNAQ (G protein subunit alpha q)

Set: Catecholamines Secretion from Adrenal Gland
